Disease: Arcus Senilis
Species: Homo sapiens
Database: DisGeNET, all sources
UMLS: C0003742
Class: Disease or Syndrome

Score 0.1 to 0.3 (11):
APOA2, APOB, APOE, EPHX2, GHR, LDLR, ALDH18A1, PPP1R17, KERA, SLC29A3, CHRDL1

Score below 0.1, mostly text-mined (2):
- LCAT (lecithin-cholesterol acyltransferase)
- HDL3 (Huntington-like neurodegenerative disorder 2)
